Set: Methylmalonic acidemia
Species: Homo sapiens
Database: Enrichr library Rare Diseases GeneRIF Gene Lists
Set type: genes associated with a disease
Resource: https://www.ncbi.nlm.nih.gov/gene/about-generif

Genes (16):
- ACSF3 (acyl-CoA synthetase family member 3)
- BCKDHA (branched chain keto acid dehydrogenase E1 subunit alpha)
- BCKDHB (branched chain keto acid dehydrogenase E1 subunit beta)
- C5 (complement C5)
- HCFC1 (host cell factor C1)
- MMAA (metabolism of cobalamin associated A)
- MMAB (metabolism of cobalamin associated B)
- MMACHC (metabolism of cobalamin associated C)
- MMADHC (metabolism of cobalamin associated D)
- MMUT (methylmalonyl-CoA mutase)
- PCCA (propionyl-CoA carboxylase subunit alpha)
- PCCB (propionyl-CoA carboxylase subunit beta)
- SUCLA2 (succinate-CoA ligase ADP-forming subunit beta)
- SUCLG1 (succinate-CoA ligase GDP/ADP-forming subunit alpha)
- TGFB1 (transforming growth factor beta 1)
- TSC2 (TSC complex subunit 2)
